Organism: Homo sapiens
Source: Harmonizome dataset DGIdb Drug Targets 2026
Set type: drug
Association: protein-drug associations by data aggregation and curation
Measurement: association by data aggregation

Genes (17):
- GABRA1 (gamma-aminobutyric acid type A receptor subunit alpha1)
- GABRG2 (gamma-aminobutyric acid type A receptor subunit gamma2)
- GABRB2 (gamma-aminobutyric acid type A receptor subunit beta2)
- GABRG3 (gamma-aminobutyric acid type A receptor subunit gamma3)
- GABRQ (gamma-aminobutyric acid type A receptor subunit theta)
- GABRG1 (gamma-aminobutyric acid type A receptor subunit gamma1)
- GABRE (gamma-aminobutyric acid type A receptor subunit epsilon)
- GABRD (gamma-aminobutyric acid type A receptor subunit delta)
- GABRB3 (gamma-aminobutyric acid type A receptor subunit beta3)
- GABRB1 (gamma-aminobutyric acid type A receptor subunit beta1)
- GABRP (gamma-aminobutyric acid type A receptor subunit pi)
- GABRA4 (gamma-aminobutyric acid type A receptor subunit alpha4)
- GABRA6 (gamma-aminobutyric acid type A receptor subunit alpha6)
- GABRA3 (gamma-aminobutyric acid type A receptor subunit alpha3)
- GABRA2 (gamma-aminobutyric acid type A receptor subunit alpha2)
- GABRA5 (gamma-aminobutyric acid type A receptor subunit alpha5)
- ADRA2B (adrenoceptor alpha 2B)

Gene list: ETOMIDATE
The ethyl ester of 1-[(1R)-1-phenylethyl]-1H-imidazole-5-carboxylic acid. It is an intravenous general anaesthetic with no analgesic activity. (Chemical Entities of Biological Interest Ontology, CHEBI_4910)
Link: https://dgidb.org/results?searchType=drug&searchTerms=ETOMIDATE
